Set: mannosyltransferase activity (GO:0000030)
Species: Caenorhabditis elegans
Database: WormEnrichr library Coexpression Predicted GO Molecular Function 2018
Set type: genes predicted for the term from their co-expression with genes already linked to it

Genes (174):
plk-1, R74.7, usp-46, ire-1, ima-2, dhhc-3, puf-7, ooc-3, imp-2, glp-1, asb-1, tsp-12, natb-1, puf-6, imp-1, B0207.6, C30F12.2, aka-1, hyl-1, mct-5, cpb-3, tbp-1, samp-1, ggtb-1, rfc-4,
F25B4.7, C01G5.5, ccnk-1, F44B9.8, pak-2, akt-1, cgt-3, got-2.1, chn-1, gphr-1, imp-3, cdc-7, ragc-1, bath-42, exo-3, pgap-2, pink-1, gna-2, C17G10.1, nish-1, rad-51, eif-2A, rpt-2, ehbp-1, gtf-2H3,
vpr-1, pgap-1, pgs-1, cyy-1, ufd-3, mex-6, F13H10.3, pst-2, tsen-54, zipt-7.1, sds-22, rnf-5, psf-1, cit-1.1, cpna-3, F52B5.2, acl-3, acl-11, cdc-25.1, tgt-1, drp-1, cup-5, marc-3, let-92, rpb-3,
inx-14, chup-1, prel-1, C24F3.2, ari-2, slc-36.1, cdk-1, wago-1, sqv-7, lag-1, sut-6, R151.10, hpr-17, exos-3, eri-1, spn-4, mdt-20, zipt-2.4, sel-10, dvc-1, rars-2, daf-18, Y38A10A.7, vps-26, erl-1,
ostb-1, mals-1, bath-41, popl-7, pal-1, rpt-1, zipt-1, pbs-4, dhhc-6, pas-5, mre-11, cdk-7, app-1, sir-2.4, C25H3.3, pbs-7, bre-5, aos-1, lpd-8, mel-26, hmp-2, gld-3, atx-3, rpt-3, metl-1,
mom-2, inx-22, edc-3, orc-1, snpc-1.2, mogs-1, mex-5, spo-11, ubc-9, ntp-1, usp28, him-3, npp-19, oma-2, nmrk-1, pos-1, mig-5, zipt-11, fsn-1, lcmt-1, C55B6.1, ZK632.12, mes-1, mig-32, stt-3,
pbs-3, air-1, pas-2, uba-1, nfyc-1, patr-1, ssup-72, ari-1.4, cyb-2.1, tut-2, slx-1, ubc-7, aph-1, hop-1, tdpt-1, C47E12.2, dut-1, rbg-3, tbg-1, gen-1, cyb-2.2, zyg-11, wdr-4, ima-1
